ATOH1 (atonal bHLH transcription factor 1)
Homo sapiens, ChEA3, GTEx co-expression library

Content: the 300 genes whose expression follows the factor's most closely across GTEx samples

Co-expressed genes (300):
GUCY2C, CDH17, ANKRD40CL, CHST5, HEPACAM2, CLCA1, ISX, MISP, EPS8L3, CDX2, CDX1, LRRC19, MUC2, GPA33, VIL1, MYO7B, URAD, TUBAL3, PLS1, ENTPD8, ZG16, CLRN3, AOC1, HHLA2, NHERF4,
DQX1, PPP1R14D, BAIAP2L2, EPCAM, PRR15, PHGR1, MUC13, CDKN2B-AS1, TSPAN8, MYO1A, LINC02313, SMIM31, LGALS4, SLC51B, ANKS4B, BTNL3, MARVELD3, B3GALT5, UGT2A3, USH1C, KRT20, BCL2L15, CDHR5, GUCA2A, LINC02000,
GPR35, ACSL5, CLDN3, AGR3, ST6GALNAC1, TMIGD1, AMN, PYY, UGT2B17, UGT1A10, IHH, RXFP4, HNF4G, TMEM253, RETNLB, LINC02441, HOXB9, TBX10, MOGAT3, TDP2, COXFA4L3, CES2, SACK1E, BEST4, HSD11B2,
CLDN7, MTMR11, SLC44A4, LRRC75A, MUC3A, LRRC31, CA7, MEP1A, ST14, GUCA2B, HTR3E, BEST2, CALML4, MGAT4B, NXPE4, ADTRP, NXPE1, PIGR, FXYD3, NOX1, TMEM45B, TINAG, TPSG1, TSPAN1, CASP6,
PAX4, KRT8, SLC39A4, NXPE2, SATB2, FABP2, PTPRH, SATB2-AS1, TJP3, EFNA2, LINC00974, B4GALNT2, CES3, CDHR2, CAPN5, ETHE1, SLC26A2, SELENBP1, PRELID2, PIGZ, SLC37A1, APOBEC1, CDC42EP5, GCNT3, ZZEF1,
PDE9A, SLC67A1-AS, SLC35A3, LINC01843, DSG2, SLC26A3, FOXH1, HNF4A, DGAT1, EPHB2, ATP10B, C3orf85, TMEM54, B3GNT6, MROH3P, FABP1, PLA2G10, MUC12, GLOD5, CASP7, TRPM4, BTNL8, TNFRSF11A, PLCB3, OTOP2,
GAL3ST2, LINC02023, HKDC1, TMEM236, REP15, LINC01637, ANXA13, SEMA4G, ERN2, PHLPP2, SLC67A1, SLC6A19, LGALS3, GNA11, TRIM31, CGN, SPINK4, PRORY, CEACAM7, ALPI, SMIM22, MS4A8, LINC01648, TRIM15, VILL,
C11orf86, PLEKHG6, MUC17, REG4, KCNA6, SLC17A8, SULT1B1, HEPH, EPHA10, ABO, NAALADL1, ENTPD5, R3HDML, SI, ANPEP, CHP2, MOGAT2, ARHGEF16, RBMY2EP, MEP1B, SLC13A2, HTR4, SLC15A1, FRYL, MS4A12,
MIER3, MIR3131, SH2D7, SLC10A2, BPNT1, VDR, LEFTY1, SLC5A1, TRPM5, CEACAM5, SLC7A9, OMP, HECTD3, MALRD1, HOXB5, SCIN, ATP2C2, TREH, HOXB6, MS4A10, DDC, ANO9, TRABD2A, CPO, ADGRG7,
TMC4, HSD17B11, FUCA1, LINC01842, CORO2A, GSKIP, SLC5A9, B3GNT7, XPNPEP2, TRPM6, ATP8B1, CD2AP, STYK1, TM4SF20, ENPEP, CEACAM18, AKR1C3, DGKQ, SMPD3, PEX26, AHCYL2, TMC5, CNNM4, SLC23A1, GSDMB,
TMEM37, MVP, TM6SF2, TMEM171, NANS, ATP1A1, GALNT12, LINC01687, LLGL2, MYRFL, SLC9A2, F2RL1, SLC13A1, PLEKHJ1, CEACAM1, ACE2, P2RY4, PRR15L, DNM2, VSIG10, ABHD3, SMIM24, FZD5, PRSS8, CLDN15,
KRT19, B3GNT3, PLAAT2, ARR3, ANKDD1B, HSD17B2, SLC28A2, NAAA, LINC01752, SMPDL3A, HOXB7, SLC35D2, SLC23A3, CANT1, KCNJ13, C1QTNF12, RBP2, SLC35G1, SIAE, DEFA6, KLK15, TMEM106C, CYP4F12, APOA4, KLC4
